Organism: Rattus norvegicus
Source: miEAA, miRWalk GO mature

microRNAs (3):
rno-miR-206-3p, rno-miR-320-3p, rno-miR-1-3p

microRNA set: GO0046579 positive regulation of ras protein signal transduction
